GO term: succinate dehydrogenase activity
Species: Escherichia coli K-12
Database: Gene Ontology annotations
Description: Catalysis of the reaction: succinate + acceptor = fumarate + reduced acceptor.
Identifier: GO:0000104
Synonyms: fumarate dehydrogenase activity; fumarate reductase activity; succinate oxidoreductase activity; succinic acid dehydrogenase activity; succinodehydrogenase activity; succinyl dehydrogenase activity
Parent terms: is a oxidoreductase activity, acting on the CH-CH group of donors
Child terms with annotated genes: succinate dehydrogenase (quinone) activity (5)
Aspect: molecular function
Evidence codes: IEA electronic annotation; IMP mutant phenotype

Genes annotated directly (3):
- frdD (fumarate reductase membrane protein FrdD): enables, IEA
- sdhA (succinate:quinone oxidoreductase, FAD binding protein): enables, IMP PMID:6383359
- frdC (fumarate reductase membrane protein FrdC): enables, IEA

Further genes annotated to more specific terms (4):
frdB, frdA, sdhC, sdhB
